# positive regulation of secretion by cell (GO:1903532)

Organism: Caenorhabditis elegans
Source: WormEnrichr library Coexpression Predicted GO Biological Process 2018
Set type: genes predicted for the term from their co-expression with genes already linked to it

Genes (200):
aat-5, abts-3, acr-12, acr-2, acy-1, acy-2, aex-3, amt-3, avr-14, B0198.3, bug-1, cab-1, cal-4, camt-1, cca-1, ccb-1, cccp-1, cdka-1, cdkl-1, ceh-18, ceh-24, cfi-1, cha-1, che-12, cho-1,
cka-2, ckr-2, clip-1, cmk-1, cpna-4, cpna-5, cwp-5, daf-37, daf-5, dgk-1, dkf-2, dlk-1, dop-1, dop-2, dop-3, dop-5, dyc-1, dyn-1, eat-4, egl-10, egl-19, egl-2, egl-21, egl-3, egl-36,
egl-8, exc-7, F10E7.9, F21D12.3, F54C9.7, feh-1, flp-1, flp-12, flp-18, flp-9, frm-3, gar-1, gar-2, gbb-1, gbb-2, gcy-15, gcy-28, gcy-32, gcy-8, glc-3, glr-1, glr-3, glr-5, gnrr-4, gpa-3,
gpa-7, gpcp-1, grk-2, hda-4, hif-1, ida-1, jnk-1, jph-1, K09E9.4, kcc-2, kcnl-2, kin-1, kin-2, kin-29, klu-1, kvs-1, lad-2, lgc-38, lgc-39, lgc-4, lgc-46, lgc-50, lgc-56, lgc-57, lgc-58,
lin-14, lin-2, lite-1, lron-14, M03C11.1, madd-4, marc-5, mca-3, mec-1, mec-18, mec-4, mec-7, mec-9, mgl-2, mgl-3, nca-2, ncx-4, nep-2, nlg-1, nlp-14, npr-16, npr-18, npr-27, npr-28, npr-3,
olrn-1, pde-1, pde-3, pde-4, pdfr-1, plc-1, ptl-1, ptp-3, qui-1, rab-3, rbf-1, rga-6, rimb-1, sad-1, saeg-1, sbt-1, scd-2, ser-2, slo-1, slo-2, snet-1, sng-1, snn-1, snt-1, snt-3,
snt-4, snt-7, sol-1, sta-1, syd-1, tag-180, tax-6, tbc-16, tbc-18, tbc-8, tmc-1, tom-1, tpa-1, trk-1, trp-1, trp-2, twk-17, twk-39, twk-43, twnk-1, tyra-3, ubc-17, ubc-21, unc-10, unc-103,
unc-104, unc-13, unc-14, unc-16, unc-17, unc-18, unc-2, unc-25, unc-31, unc-36, unc-41, unc-43, unc-47, unc-49, unc-53, unc-58, unc-64, unc-7, unc-73, unc-77, unc-79, unc-8, unc-80, unc-9, zfh-2
